Compound: dicumarol
Species: Homo sapiens
Database: DSigDB
Evidence: ChEMBL activity

Targets (2):
- ALDH1A1 (aldehyde dehydrogenase 1 family member A1): Potency 6309.6 nM
- CYP2C9 (cytochrome P450 family 2 subfamily C member 9): AC50 25.12 nM; Potency 25.1 nM
